PMC9899501-NIHMS1869252-supplement-Table S4.xlsx-REACTOME UP 2 5-Entities
Homo sapiens, Enrichr library Rummagene signatures

Study: PMC9899501
Set type: gene sets mined from supplementary tables of open-access papers
Resource: https://rummagene.com/

Labelled up (24):
HHIPL2 AMIGO2 SERPINB9 LRRC32 SHISAL2B TRIM55 CFC1 SHD SEMA3D ANGPTL2 DLX2 ROS1 UBASH3B HTRA3 FAM89A ALPK2 CGNL1 CFC1B MINAR1 LMOD2 ENG FREM2 ADGRG6 LIX1
